skeletal
Homo sapiens, Harmonizome dataset GeneRIF Biological Term Annotations

Set type: biological term
Association: gene-biological term associations from literature-supported statements describing functions of genes
Measurement: association by literature curation

Genes (660):
AAGAB, ABCC1, ABCC4, ABCC5, ABHD5, ABRA, ACADL, ACAN, ACE, ACSL5, ACTA1, ACTC1, ACTN1, ACTN3, ACVR2B, ADAM17, ADAMTSL3, ADGRE5, ADIPOQ, ADIPOR1, ADRB2, AGTR1, AHI1, AHNAK, AHSG,
AK1, AKAP6, AKT1, AKT1S1, AKT2, ALB, ALCAM, AMPD1, ANGPT1, ANKH, ANKRD1, ANKRD11, ANKRD2, AOC3, APLN, APOA1, APOE, APP, APPL1, AQP1, AQP4, AQP9, AR, ARMC3, ATM,
ATP1A2, ATP2A2, ATP5PO, AXIN2, AZGP1, B3GALT6, B3GAT3, BDNF, BGLAP, BGN, BHLHE40, BIN1, BIRC2, BMI1, BMP2, BMP4, BMP7, BOC, BRCA1, BTG2, CA3, CA7, CACNA1C, CACNA1S, CALCA,
CALM1, CAMK2A, CAMK2B, CAMKK2, CAND2, CAP2, CAPN1, CAPN10, CAPN2, CAPN3, CAPZA1, CASP3, CAV1, CAV3, CBLB, CCAR1, CCDC88A, CCL2, CCN1, CCN2, CCN6, CCND1, CCR2, CD36, CDC42,
CDK16, CDON, CEBPD, CELF1, CFL2, CFTR, CHI3L1, CHUK, CKM, CLCN1, CNR1, CNTF, COL10A1, COL1A1, COL2A1, COL6A6, COMP, CPT1B, CRAT, CRP, CS, CSF1, CSF2, CSPG4, CSRP3,
CSTB, CTSB, CTSL, CXCL12, CXCL8, CYP19A1, CYP26B1, DAG1, DCN, DDR1, DES, DGKD, DIO2, DKK1, DLK1, DMD, DMP1, DMPK, DNAJB2, DNM2, DTNA, DUSP1, DUSP13B, DUSP29, DUX4L1,
DYNC2I1, DYNLT2, DYSF, EDN1, EEF1A2, EEF2, EFNB1, EIF2AK3, EIF2S1, EIF4EBP1, EMD, EMILIN3, ENHO, ENPP1, EPAS1, EPB41, EPC1, EPO, EPOR, ERAP2, ERFE, ESR1, ESR2, ESRRA, ETS1,
EWSR1, EXOC6B, EXOSC10, FABP4, FAM111A, FASTKD2, FBN1, FBXO32, FDPS, FGD1, FGF10, FGF18, FGF19, FGF2, FGF21, FGF23, FGFR1, FGFR3, FGFRL1, FHL1, FKBP1B, FKTN, FLNB, FNDC5, FOXO1,
FOXO3, FOXQ1, FST, FTO, FZD6, GAA, GADD45A, GATA4, GBA1, GCG, GDF11, GDF3, GFPT1, GH1, GHRL, GJA1, GNA11, GNA12, GNAS, GP5, GP9, GPD1, GPR119, GPRC6A, GRB14,
GSC, GSK3A, GSK3B, GSTM1, GSTM2, GYS1, HADH, HBB, HDAC4, HDAC9, HES1, HES6, HIF1A, HJV, HLA-DRA, HLA-DRB1, HLA-DRB5, HLA-E, HLA-G, HMGB1, HOMER1, HOMER2, HOXD13, HRH1, HRH2,
HSD11B1, HSD11B2, HSPA1A, HSPA1B, HSPA5, HSPB1, IDE, IDI2, IER3IP1, IFRD1, IFT140, IGF1, IGF1R, IGF2, IGFBP2, IGFBP3, IGFBP4, IGFBP5, IKBKB, IL11, IL13, IL15, IL15RA, IL1A, IL1B,
IL20, IL36G, IL6, IL6R, INPP5K, INS, INSR, IRF1, IRF2BP2, IRS1, IRS2, ISCU, ITGA2, ITGA7, ITGB1, ITGB3, JAG1, JPH1, JPH2, JUND, KAT6B, KCNA3, KCNA5, KCNE4, KCNJ11,
KCNJ18, KCNJ2, KCNJ5, KCNQ1, KIF22, KIT, KL, KLF5, KLHL40, KLHL9, LAMA1, LAMB1, LAMC1, LAMP2, LARGE1, LBR, LDB3, LDHA, LEP, LEPR, LIF, LINS1, LIPE, LMNA, LMOD3,
LPL, LRP5, LRP6, LTF, LYVE1, MAOA, MAP4K4, MAPK1, MAPK12, MAPK14, MAPK3, MAPK8, MAPT, MCAM, MED13L, MEF2A, MEF2C, MEGF10, MEST, MFN1, MFN2, MIF, MIR1-1, MIR140, MIR17HG,
MIR206, MIR335, MIRLET7A1, MLF1, MLX, MLXIP, MMP9, MRLN, MRTFB, MSRB2, MSTN, MT-CYB, MT-ND5, MTHFR, MTM1, MTOR, MUL1, MYBPC1, MYBPC2, MYC, MYH1, MYH2, MYH3, MYH6, MYH7,
MYL11, MYLK2, MYOG, MYOZ3, NAMPT, NCAM1, NCK1, NCOR2, NDRG2, NEB, NEDD4, NF1, NFATC1, NFATC2, NFE2L2, NFIC, NFKB1, NGFR, NOG, NOS1, NOS2, NOS3, NOTCH3, NPHP3, NPPB,
NPPC, NPR2, NR3C1, NR4A1, NR4A2, NR4A3, NRAP, NRF1, NRIP1, NT5C1A, NUAK1, NUAK2, OBSCN, OPA1, OPTN, ORAI1, P2RX1, P2RY1, P2RY11, P2RY2, P2RY4, PAM16, PAMR1, PANX1, PANX3,
PAPPA, PARVB, PAX3, PAX7, PCK2, PCSK5, PDE3B, PDE4A, PDE4B, PDGFB, PDGFRB, PDK1, PDK3, PDK4, PDLIM3, PDLIM5, PDP1, PHEX, PHLDA2, PHPT1, PIK3CA, PIK3R1, PITX2, PKD2, PLA2G6,
PLA2G7, PLCB1, PLEC, PLEKHM3, PLIN2, PLIN3, PLIN4, PLIN5, PLN, PMM2, PNPLA2, POLG, POMT1, POR, POU5F1, PPARA, PPARD, PPARGC1A, PPP1CC, PPP1R14C, PPP1R3A, PPP1R9A, PRDM16, PRKAA1, PRKAA2,
PRKAB1, PRKACA, PRKAG2, PRKAG3, PRKCA, PRKCD, PRKCZ, PRKD1, PRKD3, PRMT1, PROM1, PSMC1, PSMC5, PTGS1, PTGS2, PTH, PTH1R, PTHLH, PTK2, PTMA, PTPN1, PTPN11, PYGM, QDPR, RAC1,
RALGAPA1, RARRES2, RBP4, RCAN1, RECQL4, RETN, RHOQ, RIGI, RLN2, RPS6KA1, RPS6KB1, RUNX2, RYR1, RYR2, RYR3, S100A1, SALL4, SCD, SCN4A, SCN5A, SCO2, SELENOW, SEMA3B, SEMG1, SERPINF1,
SESN3, SFRP5, SGK1, SGK3, SHOX, SIRT1, SIRT3, SLC16A1, SLC16A2, SLC25A14, SLC25A23, SLC25A4, SLC27A4, SLC29A4, SLC2A4, SLC2A4RG, SLC34A3, SLC35D1, SLC5A4, SLC6A8, SLCO2B1, SLN, SMOC1, SMPD1, SMTNL2,
SNAP23, SNRPN, SOCS3, SOD1, SOD2, SORBS1, SOST, SOX5, SOX6, SOX9, SP1, SP110, SP3, SP7, SPARC, SPG7, SPHK1, SPP1, SPRY2, SRCAP, SREBF1, SRF, STAT1, STAT3, STC2,
STIM1, STK11, STK25, STX4, STXBP3, SVEP1, SVIL, SYNE2, TAFAZZIN, TAL1, TARDBP, TBC1D1, TBC1D4, TBX2, TBX5, TBXA2R, TBXT, TCAP, TEAD1, TFE3, TGFB1, TGFB2, TGFBR1, TGFBR2, TGM2,
THNSL2, THRA, THRB, TIMM10, TIMP3, TLR4, TNC, TNF, TNFRSF11A, TNFRSF11B, TNFRSF12A, TNFSF11, TNFSF12, TNNC1, TNNI1, TNNI2, TNNI3, TNNT1, TNNT2, TNNT3, TNPO3, TOB1, TP53, TP63, TPM2,
TPM3, TPM4, TRAF6, TRAPPC2, TRIB3, TRIM63, TRIM72, TRIP11, TRPC1, TRPC3, TRPV4, TTN, TWIST1, TXNIP, UBE3C, UCP2, UCP3, USP9X, VDR, VEGFA, VEGFC, VEGFD, VGLL2, WDR19, WLS,
WNT1, WNT5A, XIAP, XYLT1, XYLT2, YBX3, YWHAQ, ZBTB16, ZBTB42, ZEB1
